Organism: Homo sapiens
Source: DSigDB
Evidence: kinase inhibitor profiling, GSK panel

Targets (4):
- AURKC (aurora kinase C): 6.61% of control activity at 1uM
- FLT3 (fms related receptor tyrosine kinase 3): 14.47% of control activity at 1uM
- KIT (KIT proto-oncogene, receptor tyrosine kinase): 6.33% of control activity at 1uM; 11.93% of control activity at 1uM
- PDGFRA (platelet derived growth factor receptor alpha): 2.31% of control activity at 1uM

Compound: GR105659X
